AApoAI amyloidosis
Homo sapiens, GenCC gene-disease validity submissions

Identifier: MONDO:0019731

Genes (1):
- APOA1 (apolipoprotein A1): supportive (autosomal dominant, Orphanet) PMID:19324996
